resistance to chemicals: increased (fumonisin B1)
Saccharomyces cerevisiae S288C, Saccharomyces Genome Database phenotype annotations

Parent terms: is a resistance to chemicals: increased

Genes whose perturbation gives this phenotype (1):
- YPC1 (phytoceramidase): overexpression, classical genetics PMID:10702247
